MERIOLIN 5
Homo sapiens, DSigDB

Evidence: Therapeutic Target Database

Inhibitor (4):
CCNA2, CDK2, CDK9, PCNA
